Gene list: 15361855-Table1
Species: Homo sapiens
Database: Harmonizome dataset GeneSigDB Published Gene Signatures
Study: PMID:15361855
Link: http://genesigdb.org/genesigdb/signaturedetail.jsp?signatureId=15361855-Table1
Set type: PubMedID
Association: gene-PubMedID associations by PubMedID of publication reporting gene signature
Measurement: association by data aggregation

Genes (89):
FLRT2 FOXN2 H2AX ATP8B1 TMEM176B BCL10 PAPSS2 SLIT2 RASSF9 SEMA3C CP UPK3B SERPING1 GSTM5 CEP43 RNF144B LCN2 MFAP5 OCLN R3HDM4 BCR ARL4C VAV3 TRO H2AC19
GINS1 HSD11B1 MYRF CACNA1A SORT1 ALDH1A2 PWWP3B SERTM1 CARD16 FZD3 CMTM8 CXXC5 TBC1D2B C4A DAB2 SLC39A4 DHTKD1 EPHB6 TXNIP F2R COL15A1 GATA6 NOTCH4 BNC1 IFITM2
MCAM USP7 TFPI2 CALB2 MET ANXA8 FGF18 CALCOCO2 RGCC SBSPON PLPP1 URI1 DPP4 DTNA KCNK6 SMC4 CMTM4 LRRN4 CTNNAL1 ZNF138 ENPEP TSPAN4 AKAP19 TRA2A CFH
ABCA8 LRP8 LRIG1 IGFBP4 MTFR2 LRP2 JAG2 ST7L KLK11 FLII PDGFRA ITLN1 DIRAS3 ZFPM2
